# regulation of morphogenesis of an epithelium

Organism: Rattus norvegicus
Source: Gene Ontology annotations
Aspect: biological process
Evidence codes: IEA electronic annotation

Any process that modulates the frequency, rate or extent of morphogenesis of an epithelium.

Genes annotated directly (1):
- Tgfb1 (transforming growth factor, beta 1): involved in, IEA

Further genes annotated to more specific terms (75):
- Mir21 (microRNA 21)
- Sirt6 (sirtuin 6)
- Foxp1 (forkhead box P1)
- Pik3cd (phosphatidylinositol-4,5-bisphosphate 3-kinase, catalytic subunit delta)
- Six2 (SIX homeobox 2)
- Pax2 (paired box 2)
- Itgax (integrin subunit alpha X)
- Alox12 (arachidonate 12-lipoxygenase, 12S type)
- Rnf207 (ring finger protein 207)
- Bmp4 (bone morphogenetic protein 4)
- Rxra (retinoid X receptor alpha)
- Fkbpl (FKBP prolyl isomerase like)
- Gdnf (glial cell derived neurotrophic factor)
- Cav3 (caveolin 3)
- Abl1 (ABL proto-oncogene 1, non-receptor tyrosine kinase)
- Ntn4 (netrin 4)
- Hoxd13 (homeo box D13)
- Six4 (SIX homeobox 4)
- Pdgfra (platelet derived growth factor receptor alpha)
- Wnt2b (Wnt family member 2B)
- Lhx1 (LIM homeobox 1)
- Etv5 (ETS variant transcription factor 5)
- Ctnnb1 (catenin beta 1)
- Maged1 (MAGE family member D1)
- Btbd7 (BTB domain containing 7)
- Ctnnd1 (catenin delta 1)
- Agtr1a (angiotensin II receptor, type 1a)
- Smo (smoothened, frizzled class receptor)
- Gja1 (gap junction protein, alpha 1)
- Lgr4 (leucine-rich repeat-containing G protein-coupled receptor 4)
- Sall1 (spalt-like transcription factor 1)
- Snai2 (snail family transcriptional repressor 2)
- Sfrp1 (secreted frizzled-related protein 1)
- Wnt2 (Wnt family member 2)
- Asz1 (ankyrin repeat, SAM and basic leucine zipper domain containing 1)
- Fgfr1 (Fibroblast growth factor receptor 1)
- Ar (androgen receptor)
- Adamts12 (ADAM metallopeptidase with thrombospondin type 1 motif, 12)
- Fgf2 (fibroblast growth factor 2)
- Sox8 (SRY-box transcription factor 8)
- Stox1 (storkhead box 1)
- Hgf (hepatocyte growth factor)
- Mdk (midkine)
- Phb2 (prohibitin 2)
- Agtr2 (angiotensin II receptor, type 2)
- Wnt4 (Wnt family member 4)
- Nog (noggin)
- Lcn2 (lipocalin 2)
- Lif (LIF, interleukin 6 family cytokine)
- Mmrn2 (multimerin 2)
- Egf (epidermal growth factor)
- Tacstd2 (tumor-associated calcium signal transducer 2)
- Pdgfa (platelet derived growth factor subunit A)
- Tnf (tumor necrosis factor)
- Hoxb7 (homeo box B7)
- Cdh1 (cadherin 1)
- Met (MET proto-oncogene, receptor tyrosine kinase)
- Sulf1 (sulfatase 1)
- Cxcl10 (C-X-C motif chemokine ligand 10)
- Vegfa (vascular endothelial growth factor A)
- Agtr1b (angiotensin II receptor, type 1b)
- Agt (angiotensinogen)
- Fgf7 (fibroblast growth factor 7)
- Fgf10 (fibroblast growth factor 10)
- Pax8 (paired box 8)
- Fgf1 (fibroblast growth factor 1)
- Sox9 (SRY-box transcription factor 9)
- Grem1 (gremlin 1, DAN family BMP antagonist)
- Wnt5a (Wnt family member 5A)
- Six1 (SIX homeobox 1)
- Shh (sonic hedgehog signaling molecule)
- Tbx2 (T-box transcription factor 2)
- Bmp7 (bone morphogenetic protein 7)
- Esr1 (estrogen receptor 1)
- Gata3 (GATA binding protein 3)

Identifier: GO:1905330
Synonyms: regulation of epithelium morphogenesis
Parent terms: is a regulation of anatomical structure morphogenesis
Regulates: regulates morphogenesis of an epithelium
Child terms with annotated genes: regulation of prostatic bud formation (6); regulation of branching involved in prostate gland morphogenesis (6); regulation of branching involved in salivary gland morphogenesis (11); regulation of branching involved in mammary gland duct morphogenesis (5); regulation of branching involved in lung morphogenesis (8); regulation of branching involved in ureteric bud morphogenesis (24); regulation of heart looping (2); regulation of endothelial tube morphogenesis (8); regulation of otic vesicle morphogenesis (1); regulation of epithelial tube formation (9); negative regulation of morphogenesis of an epithelium (8); positive regulation of morphogenesis of an epithelium (42); regulation of blood vessel branching (8)
